Organism: Mus musculus
Source: miEAA, NPInter mature

microRNAs (14):
mmu-miR-1981-5p, mmu-miR-342-3p, mmu-miR-1958, mmu-miR-1971, mmu-miR-335-3p, mmu-miR-377-3p, mmu-miR-706, mmu-miR-296-3p, mmu-miR-872-3p, mmu-miR-742-3p, mmu-miR-9-3p, mmu-miR-743a-3p, mmu-miR-7a-1-3p, mmu-miR-743b-3p

microRNA set: Xiap
